Organism: Rattus norvegicus
Source: miEAA, miRWalk Organs mature

microRNAs (2):
- rno-miR-192-5p
- rno-miR-215

microRNA set: Connective Tissue
